Organism: Homo sapiens
Source: Enrichr library HuBMAP ASCTplusB augmented 2022
Set type: marker genes of a cell type
Resource: https://hubmapconsortium.github.io/ccf-asct-reporter/

Genes (104):
ADGRE1, SLC27A2, AVEN, ZSCAN32, P2RY1, PRKCQ, CLEC1B, AOAH, PPBP, RETSAT, TRAM2, FAM124B, OR2W3, LSM14B, ZNF792, KEL, LILRA1, PRPF19, E2F6, CLEC12A, LYZ, HRAS, GFER, TNIK, RNASE2,
RP11-872D17.8, GBGT1, SLC18A2, KLF1, WDR4, TAL1, CCNQ, SIRPB2, PHF13, PROSER2, RIPOR3, ST8SIA6, OSM, DNAJC6, NTAQ1, ZNF304, SELP, SLC40A1, RAB44, GRB10, CD99L2, PANX1, U2AF2, HDC, AKR1E2,
KCNK5, GP9, AEN, CLPB, CDR2, SMYD2, ARL15, SLC39A7, AURKA, PIK3R6, SPTA1, LCP2, CPA3, CAVIN2, TEX261, ORMDL3, ATP7B, ENDOD1, NT5M, GP1BA, TAB1, ANK1, DCLRE1A, CRACD, RGS18,
CDC25B, NOP9, EID2, RHAG, PLEK, FCER1G, GATA2, VWF, RASGRP4, MNDA, FCER1A, SMIM13, GATA1, MLC1, DMTN, DEXI, ITGA2B, ZBTB39, GMPR, PTGS1, SPIN4, B4GALT2, TSPAN17, PIK3R5, FYB1,
TFR2, PDLIM1, CST7, STS

Set: Megakaryocyte Progenitor cell - Bone Marrow
